Set: fatty acid transmembrane transport
Species: Homo sapiens
Database: Harmonizome dataset GO Biological Process Annotations 2023
Description: The directed movement of fatty acid across a membrane. (Gene Ontology, GO_1902001)
Link: http://amigo.geneontology.org/amigo/term/GO_1902001
Set type: biological process
Association: gene-biological process associations from curated gene annotations
Measurement: association by literature curation

Genes (13):
- SLC27A5 (solute carrier family 27 member 5)
- ABCD4 (ATP binding cassette subfamily D member 4)
- CPT1A (carnitine palmitoyltransferase 1A)
- ABCD2 (ATP binding cassette subfamily D member 2)
- CPT2 (carnitine palmitoyltransferase 2)
- ABCD1 (ATP binding cassette subfamily D member 1)
- CPT1B (carnitine palmitoyltransferase 1B)
- SLC25A20 (solute carrier family 25 member 20)
- SLC2A1 (solute carrier family 2 member 1)
- SLC22A9 (solute carrier family 22 member 9)
- ABCD3 (ATP binding cassette subfamily D member 3)
- CD36 (CD36 molecule (CD36 blood group))
- SLC27A1 (solute carrier family 27 member 1)
